# acoustic neuroma

Organism: Saccharomyces cerevisiae S288C
Source: Alliance of Genome Resources disease annotations
Evidence codes: IEA electronic annotation

A benign SCHWANNOMA of the eighth cranial nerve (VESTIBULOCOCHLEAR NERVE), mostly arising from the vestibular branch (VESTIBULAR NERVE) during the fifth or sixth decade of life. Clinical manifestations include HEARING LOSS; HEADACHE; VERTIGO; TINNITUS; and FACIAL PAIN. Bilateral acoustic neuromas are associated with NEUROFIBROMATOSIS 2. (From Adams et al., Principles of Neurology, 6th ed, p673)

Associated genes (1):
- RAD3 (TFIIH/NER complex ATP-dependent 5'-3' DNA helicase subunit RAD3): implicated via orthology, IEA based on ERCC2 (Hsa)

Further genes annotated to more specific terms (2):
SFH1, SNF5

Identifier: DOID:12689
Synonyms: acoustic neurilemmoma; acoustic neurilemmomas; Acoustic Neurilemoma; acoustic neurilemomas; Acoustic Neurinoma; Acoustic Neurinomas
Parent terms: is a vestibulocochlear nerve disease; is a neurilemmoma; is a Otorhinolaryngologic Neoplasms
Child terms with annotated genes: vestibular schwannomatosis (2)
